Organism: Mus musculus
Source: Mouse Genome Informatics, Mammalian Phenotype annotations of single-gene genotypes

Genes whose perturbation gives this phenotype (15):
- Itgb6 (integrin beta 6): Itgb6<em1(IMPC)Ccpcz>/Itgb6<em1(IMPC)Ccpcz>
- Ednra (endothelin receptor type A): Ednra<m1Mhda>/Ednra<+> PMID:27671791; Ednra<m1Mhda>/Ednra<m1Mhda> PMID:27671791
- Fnip1 (folliculin interacting protein 1): Fnip1<em1(IMPC)Ccpcz>/Fnip1<em1(IMPC)Ccpcz>; Fnip1<em1(IMPC)Ccpcz>/Fnip1<+>
- Clock (clock circadian regulator): Clock<em1(IMPC)Ccpcz>/Clock<em1(IMPC)Ccpcz>
- Hmgn5 (high-mobility group nucleosome binding domain 5): Hmgn5<tm1.2Mbus>/Hmgn5<tm1.2Mbus> PMID:23620591; Hmgn5<tm1.2Mbus>/Y PMID:23620591
- Hycc1 (hyccin PI4KA lipid kinase complex subunit 1): Hycc1<em1(IMPC)Ccpcz>/Hycc1<em1(IMPC)Ccpcz>
- Hormad2 (HORMA domain containing 2): Hormad2<em1(IMPC)Ccpcz>/Hormad2<em1(IMPC)Ccpcz>
- Ap4e1 (adaptor-related protein complex AP-4, epsilon 1): Ap4e1<tm1b(KOMP)Wtsi>/Ap4e1<tm1b(KOMP)Wtsi>
- Prdm8 (PR domain containing 8): Prdm8<em1(IMPC)Wtsi>/Prdm8<em1(IMPC)Wtsi>
- Btbd7 (BTB domain containing 7): Btbd7<em1(IMPC)Ccpcz>/Btbd7<em1(IMPC)Ccpcz>
- Pald1 (phosphatase domain containing, paladin 1): Pald1<tm1Vlcg>/Pald1<tm1Vlcg> PMID:29133847
- Serpina1: Serpina1<em#Chmu>/Serpina1<em#Chmu> PMID:29453277
- Zim1 (zinc finger, imprinted 1): Zim1<em1(IMPC)Ccpcz>/Zim1<em1(IMPC)Ccpcz>
- Chfr (checkpoint with forkhead and ring finger domains): Chfr<tm1a(KOMP)Wtsi>/Chfr<tm1a(KOMP)Wtsi>
- Klhl6 (kelch-like 6): Klhl6<em1(IMPC)Ccpcz>/Klhl6<em1(IMPC)Ccpcz>

Phenotype: abnormal inspiratory capacity
anomaly in the maximal volume of air that can be inspired after the end of a normal expiration
Identifier: MP:0002311
Parent terms: is a abnormal lung volume
